Inflammatory Bowel Diseases
Homo sapiens, Comparative Toxicogenomics Database

Identifier: MESH:D015212

Marker or mechanism genes (31):
- IRGM (immunity related GTPase M): PMID 26192919
- CUL2 (cullin 2): PMID 21983784
- ADAP1 (ArfGAP with dual PH domains 1): PMID 37156999
- TGFB1 (transforming growth factor beta 1): PMID 29483653
- SFRP1 (secreted frizzled related protein 1): PMID 18716850
- SLAMF8 (SLAM family member 8): PMID 28067908
- ICAM1 (intercellular adhesion molecule 1): PMID 28067908
- CARD9 (caspase recruitment domain family member 9): PMID 21983784
- IL6 (interleukin 6): OMIM 266600
- TNFSF15 (TNF superfamily member 15): PMID 26192919
- PLCG2 (phospholipase C gamma 2): PMID 28067908
- GIT2 (GIT ArfGAP 2): PMID 37156999
- IL23R (interleukin 23 receptor): PMID 21983784, 23291587, 26192919
- PTPN22 (protein tyrosine phosphatase non-receptor type 22): PMID 21983784
- SFRP2 (secreted frizzled related protein 2): PMID 18716850
- ITGA4 (integrin subunit alpha 4): PMID 28067908
- ITGB8 (integrin subunit beta 8): PMID 28067908
- IL18RAP (interleukin 18 receptor accessory protein): PMID 21983784
- IL10 (interleukin 10): PMID 23291587, 27783946, 28411859
- PTGS2 (prostaglandin-endoperoxide synthase 2): PMID 11820457
- INAVA (innate immunity activator): PMID 21983784
- DEFA5 (defensin alpha 5): PMID 18394979
- APC2 (APC regulator of Wnt signaling pathway 2): PMID 18716850
- TNF (tumor necrosis factor): PMID 15086448, 27793764
- SLC11A1 (solute carrier family 11 member 1): PMID 16597321
- RASSF1 (Ras association domain family member 1): PMID 24146755
- ITGAL (integrin subunit alpha L): PMID 28067908
- MUC19 (mucin 19, oligomeric (gene/pseudogene)): PMID 21983784
- NOD2 (nucleotide binding oligomerization domain containing 2): PMID 21983784, 26192919, 28450277
- ATG16L1 (autophagy related 16 like 1): PMID 26192919
- APC (APC regulator of Wnt signaling pathway): PMID 18716850

Therapeutic target genes (2):
- CNR2 (cannabinoid receptor 2): PMID 30102254
- VNN1 (vanin 1): PMID 17145956
